Organism: Homo sapiens
Source: Probes & Drugs

Targets (4):
- ALDH1A1 (aldehyde dehydrogenase 1 family member A1): biochemical pActivity 4.6
- KDM4E (lysine demethylase 4E): biochemical pActivity 4.58
- KMT2A (lysine methyltransferase 2A): biochemical pActivity 4.4
- MEN1 (menin 1): biochemical pActivity 4.4

Compound: ML158
